Gene set: Hyper-IgD syndrome
Species: Homo sapiens
Database: Enrichr library Rare Diseases GeneRIF Gene Lists
Set type: genes associated with a disease
Resource: https://www.ncbi.nlm.nih.gov/gene/about-generif

Genes (20):
CASP1 PRKAB1 PRKAA1 RHOA PSTPIP1 SAA1 PMVK TNFRSF1A RAC1 GRID2 XIAP AICDA MVK IL1B HMGCR NLRP3 MEFV KCTD10 FADS1 MMAB
